Gene list: TG(24:1(15Z)/24:1(15Z)/18:4(6Z,9Z,12Z,15Z))
Species: Homo sapiens
Database: Harmonizome dataset HMDB Metabolites of Enzymes
Link: http://www.hmdb.ca/metabolites/HMDB52151
Set type: metabolite
Association: protein-metabolite associations by manual literature curation
Measurement: association by literature curation

Genes (34):
- APOA1 (apolipoprotein A1)
- APOA4 (apolipoprotein A4)
- APOA5 (apolipoprotein A5)
- APOB (apolipoprotein B)
- APOC3 (apolipoprotein C3)
- APOE (apolipoprotein E)
- CD36 (CD36 molecule (CD36 blood group))
- CEL (carboxyl ester lipase)
- CES1 (carboxylesterase 1)
- CETP (cholesteryl ester transfer protein)
- CPT1A (carnitine palmitoyltransferase 1A)
- CPT1B (carnitine palmitoyltransferase 1B)
- CPT2 (carnitine palmitoyltransferase 2)
- DGAT1 (diacylglycerol O-acyltransferase 1)
- DGAT2 (diacylglycerol O-acyltransferase 2)
- LIPA (lipase A, lysosomal acid type)
- LIPC (lipase C, hepatic type)
- LIPE (lipase E, hormone sensitive type)
- LIPF (lipase F, gastric type)
- LIPG (lipase G, endothelial type)
- LPL (lipoprotein lipase)
- MGLL (monoglyceride lipase)
- MOGAT1 (monoacylglycerol O-acyltransferase 1)
- MOGAT2 (monoacylglycerol O-acyltransferase 2)
- MOGAT3 (monoacylglycerol O-acyltransferase 3)
- MTTP (microsomal triglyceride transfer protein)
- P4HB (prolyl 4-hydroxylase subunit beta)
- PLB1 (phospholipase B1)
- PNLIP (pancreatic lipase)
- PNLIPRP1 (pancreatic lipase related protein 1)
- PNLIPRP2 (pancreatic lipase related protein 2 (gene/pseudogene))
- PNPLA3 (patatin like domain 3, 1-acylglycerol-3-phosphate O-acyltransferase)
- PNPLA4 (patatin like domain 4, phospholipase and triacylglycerol lipase)
- SLC27A1 (solute carrier family 27 member 1)
